Gene list: PMC7453253 F1
Species: Homo sapiens
Database: Enrichr library PFOCR Pathways 2023
Study: PMC7453253
Set type: genes read from a pathway figure of a published paper
Resource: https://pfocr.wikipathways.org/

Genes (12):
BCL6 FAS FOXP3 GATA3 IL21 IL22 IL22B IL25 IL33 STAT4 STAT6 TSLP
